Human immunodeficiency virus type 2 (isolate KR): curated Gene Ontology annotations
Source: UniProt-GOA
Evidence codes: ISS sequence or structural similarity

host cell plasma membrane (cellular component, GO:0020002)
- gag (Gag polyprotein): located in, ISS

virion membrane (cellular component, GO:0055036)
- gag: located in, ISS
